Organism: Xenopus tropicalis
Source: Alliance of Genome Resources disease annotations
Evidence codes: IEA electronic annotation

Associated genes (1):
- mak (male germ cell associated kinase): implicated via orthology, IEA based on MAK (Hsa)

Disease: retinitis pigmentosa 62
A retinitis pigmentosa that has material basis in mutation in the MAK gene on chromosome 6p24.2.
Identifier: DOID:0110380
Synonyms: MAK-RELATED CONDITION; MAK-RELATED DISORDERS; MAK-RELATED RETINOPATHY; RP62
Parent terms: is a autosomal recessive disease; is a retinitis pigmentosa
